microRNA set: DNAJC25
Species: Homo sapiens
Database: miEAA, NPInter mature

microRNAs (46):
- hsa-miR-1206
- hsa-miR-1290
- hsa-miR-138-2-3p
- hsa-miR-186-3p
- hsa-miR-194-5p
- hsa-miR-197-3p
- hsa-miR-224-3p
- hsa-miR-302c-3p
- hsa-miR-30a-3p
- hsa-miR-30d-3p
- hsa-miR-30e-3p
- hsa-miR-3133
- hsa-miR-3143
- hsa-miR-3163
- hsa-miR-3200-3p
- hsa-miR-323b-3p
- hsa-miR-335-3p
- hsa-miR-346
- hsa-miR-371a-3p
- hsa-miR-373-3p
- hsa-miR-410-3p
- hsa-miR-4273
- hsa-miR-4282
- hsa-miR-4312
- hsa-miR-466
- hsa-miR-495-3p
- hsa-miR-502-3p
- hsa-miR-513a-3p
- hsa-miR-513c-5p
- hsa-miR-514b-3p
- hsa-miR-520d-3p
- hsa-miR-522-3p
- hsa-miR-524-3p
- hsa-miR-532-3p
- hsa-miR-543
- hsa-miR-544a
- hsa-miR-548p
- hsa-miR-576-3p
- hsa-miR-577
- hsa-miR-590-3p
- hsa-miR-607
- hsa-miR-616-3p
- hsa-miR-655-3p
- hsa-miR-802
- hsa-miR-888-3p
- hsa-miR-96-3p
